Organism: Homo sapiens
Source: Enrichr library Rummagene signatures
Set type: gene sets mined from supplementary tables of open-access papers
Resource: https://rummagene.com/

Labelled up (877):
CARMIL2, PRH1, NCR3, GJA8, GCNT4, BBC3, MAZ, SCARB1, CCDC185, TAS2R36, DDX54, TAS2R19, RIC1, PALM2AKAP2, MVB12B, SALL3, TAS2R50, CTAGE9, KCNIP2, LRRC74A, SLC7A1, SCGB3A1, NRP2, BCAP29, EPB41L1,
APOBEC3H, CD151, PLN, AKR1E2, ZNF205, CAV2, PFKL, GRIK4, WIF1, SHISA4, TRIM49B, ADCY8, EHD2, MYL10, NKX6-1, SLX1B, KNL1, LILRB5, TCEA2, HK2, COL2A1, RUNX3, DMRT3, TRIM17, NSL1,
MTMR11, SLC25A10, PIWIL1, DNM1, BCL2L11, IGFL3, GRIN1, PHLDA3, KIAA0825, MRPS12, DHODH, POF1B, PKHD1L1, CNKSR2, ATP6V0E1, CYRIA, GABRD, ATAD3A, MED16, UNC13D, ARPC4, HUNK, NFAM1, DVL3, LTK,
APOL6, OAZ2, CACNA1G, SPAG16, SIRT5, DRD1, GP1BB, ALDH3B1, SPACA3, PRB4, MTG2, SMAD6, MRS2, ZFAND2B, TRIM64C, SLC28A1, ARAP1, TAS2R43, BHLHE22, TRO, CNOT2, PAPSS2, GPR162, SMARCE1, CYP2C19,
FGL1, ACRBP, FAM227B, PDK2, DNAJC12, SLC12A9, GABARAPL3, PRDM8, SORBS3, HOXB13, ESR1, BASP1, SOX4, SMU1, ATN1, B4GALT1, CTAGE4, ACAA2, THBS4, CDKN2B, DDX4, CHRNB2, PIF1, LILRA3, B3GAT3,
VMO1, APOL2, SPTBN1, FABP3, RPL27A, RNF187, ADRA2C, LRRFIP2, CAVIN2, NUMBL, RGS1, ADARB1, CABYR, PPP2R2B, CR1L, MFGE8, IGFL2, BAZ1B, ARID5B, TAS2R46, PKD1L1, MAGEA10, SCT, TPPP, CYP2C18,
OGG1, CHST13, FBXO24, PKNOX1, CLEC16A, THY1, CLEC11A, FLII, FUS, PACSIN3, KANK3, AOPEP, SAA2, PCGF2, AGPAT3, PXYLP1, ANKRD9, IRAG2, H2AX, MFNG, METRN, PDLIM7, PAK2, TAF4, KREMEN1,
NGB, PRKCA, PLCD1, PDE11A, CPT1A, HES7, HAUS5, FMNL1, RIPOR2, SIPA1L2, SEC14L2, PRMT1, MRPS18A, ARHGAP22, AHDC1, L1TD1, SAE1, POLH, CLTA, SCN2B, TLE3, ADCY10, LINGO1, CNOT4, RAB3IL1,
HGD, TNNC1, CCR6, RCOR2, UBE2J2, MYOG, CD7, TNK2, RAC3, NIPAL3, RAB11FIP4, GDF15, ENPP3, FOXR2, CHST1, ZNF296, SYNE1, PCSK7, NTNG2, NUDT16L1, CHRD, SSC4D, CPLX2, SLC2A14, TP53I11,
PRH2, ITGA9, AHR, PGM5, NRIP2, DIRAS1, TRIM49D2, MAPK4, TRIM49D1, PLA2G6, VSIG2, CNPY3, DCAF6, NKX3-1, ZNF318, CTAGE6, PTPRA, OTUD5, C1QC, GRAP2, HLA-DOB, AMER1, IQCC, CADM4, TFR2,
CHPF, TCF4, CD8B, TAS2R20, AK8, MYF5, LILRA1, HPR, MUC17, PIGR, NME7, DOHH, SLC13A3, SCN8A, KRT74, CGREF1, LAMA2, FCN1, ATAD3B, NPPA, ZDHHC17, PRKAA2, FUT2BP, XAB2, CDKN2A,
GREM2, CTSD, KISS1R, FOXD3, CPNE4, MYO7B, PPIB, MYO1C, CSNK1G1, TINAG, TAP1, ZFPM1, NDRG2, DRC10, SACK1C, SPSB4, ACADS, LMNA, VSTM2L, RPUSD3, FOSL2, NUDT11, AKT3, ARHGAP30, TLX2,
CYB5R3, CCR10, CCDC136, U2SURP, PLEKHA8, SERGEF, RTN4RL1, SOX12, RABEP2, PRKCG, RAPGEF1, ARID2, TRIM8, ADGRL1, CD68, SLC60A1, OLFM4, CDHR5, DPPA4, ENTPD2, PDLIM3, PSIP1, PTAFR, NCKIPSD, MYO7A,
GIMAP7, XRCC1, ALDH1B1, LONRF1, FXYD2, PFDN6, ADCY1, DDX56, FOXQ1, DCAF4, HTRA2, CATSPERT, FGF9, CRYGD, PLCE1, NIN, LRRC46, NAV2, RNF207, NACC1, CLDN5, AXIN2, HNRNPA0, ST18, LCN6,
PLXNA4, PPARA, AMN, DCUN1D2, ZNF503, BIN1, GATA2, WNK1, FOXP4, LILRA5, ZC3H18, TRIM49C, PPP1R3F, TRIM51G, MMP2, HOXA4, HHATL, MAN2C1, TXLNB, TAS2R33, EAF2, ARHGAP24, MYNN, IL36B, SLC22A7,
SLC27A2, HBEGF, WDR5, RPS11, PRMT8, RETNLB, GALNT6, HAX1, DLG3, APC2, STBD1, KLK15, CLCN4, SCARA5, TRIM77, MOG, CABP2, RAP2C, GRM8, F10, MEAF6, PHC3, PRMT7, MARCO, TRIM49,
MTHFD1L, HRK, TRIM43B, UNC93B1, TOX3, TM7SF2, EXOSC4, ASPSCR1, NHLH1, QTRT2, COPS9, TOMM22, GPI, GAS1, TAS2R30, TEX35, MAP2K3, MYBL1, PKMYT1, MRE11, SGPP2, C3AR1, APOBEC3B, TBX15, MAGEA11,
ARL6IP4, TIMM21, REC8, DHX37, SLC2A3, CA11, STXBP2, NMNAT3, FBXL8, GABRB3, AP1S3, TF, CHN1, LMAN2, TNFSF13, VSIR, APOBEC3G, NSMAF, RPL23A, RHOV, APOBEC3F, SF3A2, GPR161, PQBP1, ZNF431,
TFRC, MANEAL, PAOX, MAP4, CIT, PDLIM4, CLN6, BHMT2, UBTF, GABRA5, MAGEA9B, VPS9D1, KCNH6, HJV, RAG1, NFATC4, PIP5K1C, PPFIA3, HSD17B14, MUC3B, ZSWIM8, MFN2, EDDM3A, HOXB8, DEFB1,
RPS19, OSGIN1, WDR53, USE1, PMS2, SYK, XYLB, RGMA, CEP128, FAM78A, SP8, BMP4, KLK1, PCYT1A, ATP2B3, ACTN2, LGR6, NKD1, SLC2A9, VPS33A, SMG5, ASB10, PRB1, CNOT3, TBXAS1,
FURIN, ZNF710, H2AC4, BRSK1, TRDN, APOM, ITGB3, UBXN6, SLC22A4, FIBCD1, GRIA3, CARD14, SLX1A, HCRTR2, PWWP2B, MMP7, F11, LAIR1, SYNGAP1, LILRA6, PRLR, ADCY5, RGS6, SPON1, SLAMF7,
LRRC71, SEMA6B, IFI27, ZNF696, PLA2G5, TPD52L3, PCDH1, NUDT10, SLC6A2, TRIM43, IL17RE, CCDC171, JAML, PRB3, ATP2B2, FGF22, SELENBP1, AGRN, LAT, MRPL51, HABP4, AMDHD2, FRZB, POC1A, ENPP7,
WDR62, SUGP1, SLC17A1, RASGRP2, ITIH3, ANKS1B, RPS10, SLC50A1, DHX30, RANBP1, VNN1, LAIR2, ARHGAP32, IFI27L1, POFUT2, RAB40C, LMOD3, MRPL28, SUN3, NUP214, ZEB2, APOL1, TMIE, MYL9, SSTR2,
ARHGEF39, SLC52A2, ORAI2, SINHCAF, PAWR, MIB2, ADPRH, MGAT3, GPR26, FLYWCH1, ARVCF, IFT27, SLC12A3, FARP2, FGF19, PTGES2, CPT1C, PNKP, TXNDC5, OVOL2, STEAP1, IGFALS, PPP2R5C, AFDN, LILRA2,
PARVB, FCER1A, TRPC4, FBXW10B, UBE3B, CD22, MYADM, PDE4A, NFIX, SLC9A5, B9D1, EDDM3B, YIPF2, HAVCR2, N4BP2L1, KLHL14, AHI1, ROR1, ZNF703, UBE3A, MAGEA4, HMGB2, TSPAN33, BAMBI, KIF3C,
RGS12, EHMT2, PBXIP1, SPEG, CEMIP, ALDH2, UCN, HS6ST1, ATP1A4, TRIM64, CCK, CIZ1, GRIA4, FUT2, LRATD1, RPLP2, DCAF4L2, KCNT1, TMOD1, H2BC13, DLL4, RTF2, HTR7, ESM1, NUDT4,
CARMIL3, RPL38, CHRNA1, TK1, SERINC2, LZTS1, GIT1, SHARPIN, P3H2, IGFL4, CTAGE8, SLC37A1, UBXN10, RIMS4, TMEFF2, FOXO4, JAKMIP1, ZNRF3, PLD4, SAA1, TBC1D2, BCAS1, ARHGDIG, CPQ, AP1G2,
NFIC, HOXD13, MATK, TP53TG5, TWIST1, PAPPA, TMEM25, TNFRSF19, SRL, GTSE1, KLHDC3, TPM2, C7, PBX2, CD8B2, CLDN23, APOC2, SLC6A8, IFI27L2, PPP6R1, PSTPIP1, WDR55, RPL27, DCAF4L1, P2RY14,
ABCC9, AVPR2, MUC13, CDC42SE1, KCNC2, HNRNPD, HOXA9, SCAMP4, KIF1C, TMEM63B, DRC11, UPF1, TRIM64B, SPTSSB, SRSF12, GPATCH4, LSM11, ESR2, EMSY, FCN2, HP, DXO, TRAF2, FGF18, PCBP3,
HIC2, NUCKS1, LILRB1, CYP24A1, DDRGK1, SRPX2, CTAGE1, ST6GALNAC4, MYLK, CAMK1, CYP2C9, KRT86, CTNND2, ATAD3C, DOK1, TTC23, RNF151, TRIO, ACTA1, FAAP20, SNX21, PLEKHA8P1, ADIG, WDR72, RHEB,
EPN1, UAP1L1, TFPI, B3GNT8, RAB20, PNPLA2, BLK, LSM14B, LPCAT4, RAB1A, B4GALT7, RUNX2, FARSA, TNFRSF8, APCDD1, HOXA10, IRS1, POFUT1, PRB2, FOXC1, MCM4, TRIM51, NCAM1, LILRB2, FBRS,
SLC39A8, MIA2, H2AC8, APOBEC3D, IL1RAPL1, ICAM2, ATG4D, MMP16, CCDC22, PTCD1, SIVA1, FRAT1, GABRA3, TAS2R45, ZNF688, PFDN4, TFPI2, ID2, SEZ6L2, CDKN1C, SLC17A9, SPTSSA, TSPAN12, MAGEA8, LYPD1,
ABHD16A, SLC52A1, TRRAP, MAP2K7, AGTR2, GUSB, BAIAP2L2, FGF17, RPL37AP8, NCAN, GABARAPL1, HDAC11, TBC1D22A, NFATC1, CRTAM, SH3BP2, TUBGCP5, MAGEA6, ZCCHC3, PLAAT3, MAGEA3, HID1, TAS2R31, CELF3, WWOX,
MPP4, CR1, LMAN1L, TBX5, TNPO2, RER1, SNPH, ARMC9, AAMDC, IGFBP5, ZNF385A, GFOD1, RPL37A, MAGEA9, GORASP2, FYB1, ZMYND10, LBH, TECTA, DOK6, TTC39A, MCOLN2, SYDE1, EPHB6, AGPAT2,
GHSR, CTAGE15, TGFBR3, CDIN1, MAGEE1, HOXA3, GPD1, CDK5R2, POU4F1, ALKBH7, ZBTB47, SLC18A2, CHRNA10, ZNF483, STEAP1B, TTYH2, FBXW10, MUC3A, RNPEPL1, FMN2, FRA10AC1, EPHA7, SBSPON, LILRA4, ACOT11,
KRT7, TSPAN10

Gene list: PMC2263127-pone.0001816.s002.xls-Terms With Genes Bcat Up Bild-Title
Study: PMC2263127
